# TG(20:3(5Z,8Z,11Z)/20:4(5Z,8Z,11Z,14Z)/20:2n6)

Organism: Homo sapiens
Source: Harmonizome dataset HMDB Metabolites of Enzymes
Set type: metabolite
Association: protein-metabolite associations by manual literature curation
Measurement: association by literature curation

Genes (34):
APOA1, APOA4, APOA5, APOB, APOC3, APOE, CD36, CEL, CES1, CETP, CPT1A, CPT1B, CPT2, DGAT1, DGAT2, LIPA, LIPC, LIPE, LIPF, LIPG, LPL, MGLL, MOGAT1, MOGAT2, MOGAT3,
MTTP, P4HB, PLB1, PNLIP, PNLIPRP1, PNLIPRP2, PNPLA3, PNPLA4, SLC27A1

Link: http://www.hmdb.ca/metabolites/HMDB51216
